Organism: Homo sapiens
Source: miEAA, miRWalk GO mature

microRNAs (1):
- hsa-miR-335-5p

microRNA set: GO0004126 cytidine deaminase activity
